WNT ligand biogenesis and trafficking
Homo sapiens, miEAA, miRPathDB Reactome mature

microRNAs (3):
- hsa-miR-148a-3p
- hsa-miR-6083
- hsa-miR-331-5p
